# PMC6547541-13059 2019 1713 MOESM2 ESM.xlsx-PageRank DN-Unnamed 64

Organism: Homo sapiens
Source: Enrichr library Rummagene signatures
Set type: gene sets mined from supplementary tables of open-access papers
Resource: https://rummagene.com/

Labelled down (56):
- NOS1 (nitric oxide synthase 1)
- KDM5C (lysine demethylase 5C)
- PTPA (protein phosphatase 2 phosphatase activator)
- TP53INP1 (tumor protein p53 inducible nuclear protein 1)
- SLC9A1 (solute carrier family 9 member A1)
- HIF1A (hypoxia inducible factor 1 subunit alpha)
- TGIF2 (TGFB induced factor homeobox 2)
- PNRC1 (proline rich nuclear receptor coactivator 1)
- NPNT (nephronectin)
- TADA3 (transcriptional adaptor 3)
- SAMHD1 (SAM and HD domain containing deoxynucleoside triphosphate triphosphohydrolase 1)
- SRPK1 (SRSF protein kinase 1)
- SRCAP (Snf2 related CREBBP activator protein)
- VTN (vitronectin)
- TET2 (tet methylcytosine dioxygenase 2)
- IGF2 (insulin like growth factor 2)
- ZBED6 (zinc finger BED-type containing 6)
- NR5A2 (nuclear receptor subfamily 5 group A member 2)
- RUVBL2 (RuvB like AAA ATPase 2)
- NSD3 (nuclear receptor binding SET domain protein 3)
- SFPQ (splicing factor proline and glutamine rich)
- ZNF655 (zinc finger protein 655)
- HSF1 (heat shock transcription factor 1)
- TICAM1 (TIR domain containing adaptor molecule 1)
- RAB27A (RAB27A, member RAS oncogene family)
- MNT (MAX network transcriptional repressor)
- NPAS2 (neuronal PAS domain protein 2)
- PRKD2 (protein kinase D2)
- POLD1 (DNA polymerase delta 1, catalytic subunit)
- U2AF2 (U2 small nuclear RNA auxiliary factor 2)
- RBX1 (ring-box 1)
- SMARCB1 (SWI/SNF related BAF chromatin remodeling complex subunit B1)
- PAWR (pro-apoptotic WT1 regulator)
- THRAP3 (thyroid hormone receptor associated protein 3)
- PLA2G1B (phospholipase A2 group IB)
- TAF8 (TATA-box binding protein associated factor 8)
- RLIM (ring finger protein, LIM domain interacting)
- ZNF768 (zinc finger protein 768)
- KAT5 (lysine acetyltransferase 5)
- PBX1 (PBX homeobox 1)
- PTPN22 (protein tyrosine phosphatase non-receptor type 22)
- POU2AF1 (POU class 2 homeobox associating factor 1)
- TRADD (TNFRSF1A associated via death domain)
- NFIA (nuclear factor I A)
- SMAD1 (SMAD family member 1)
- TRIM24 (tripartite motif containing 24)
- USP21 (ubiquitin specific peptidase 21)
- PSMB10 (proteasome 20S subunit beta 10)
- NR2F6 (nuclear receptor subfamily 2 group F member 6)
- PROX1 (prospero homeobox 1)
- RBPJ (recombination signal binding protein for immunoglobulin kappa J region)
- REL (REL proto-oncogene, NF-kB subunit)
- STK16 (serine/threonine kinase 16)
- SAFB2 (scaffold attachment factor B2)
- TNFSF13 (TNF superfamily member 13)
- YAP1 (Yes1 associated transcriptional regulator)

Study: PMC6547541
